Disease: Algophobia
Species: Homo sapiens
Database: DisGeNET, all sources
UMLS: C0233702
Class: Mental or Behavioral Dysfunction

Score below 0.1, mostly text-mined (6):
- COMT (catechol-O-methyltransferase)
- BDNF (brain derived neurotrophic factor)
- IL1B (interleukin 1 beta)
- LTBP3 (latent transforming growth factor beta binding protein 3)
- MC1R (melanocortin 1 receptor)
- OPRM1 (opioid receptor mu 1)
